Organism: Homo sapiens
Source: Harmonizome dataset DisGeNET Gene-Disease Associations
Set type: disease
Association: gene-disease associations curated from genetic association studies
Measurement: genetic association by data aggregation from genome-wide association and other genetic association studies

Genes (61):
ACE, ARHGAP31, B9D1, B9D2, CC2D2A, CCN2, CD44, CEP164, CEP290, CEP55, CSPP1, CYP7B1, DES, DLL4, DOCK6, DOLK, DYNC2H1, DYNC2I1, DYNC2I2, DZIP1L, EOGT, GGTLC1, HAMP, HJV, IFNL3,
IFT54, IFT80, IL1B, INPP5E, INVS, IQCB1, LOC102724197, MKS1, MPI, NOTCH1, NPHP1, NPHP3, NPHP4, PKHD1, PNPLA6, POC1B, PRKCA, PRKCB, PRKD1, PRRT2, RBPJ, RPGRIP1, RPGRIP1L, SDCCAG8, SLC40A1,
TCTN2, TGFB1, THBS1, TMEM107, TMEM216, TMEM231, TMEM67, TTC21B, WDPCP, WDR19, WDR35

Set: Hepatic Fibrosis, Congenital
Link: https://www.disgenet.org/browser/0/1/0/C0009714
